microRNA set: hyalurononglucosaminidase activity (GO:0004415)
Species: Mus musculus
Database: miEAA, GO Annotations indirect mature

microRNAs (36):
- mmu-miR-5101
- mmu-miR-294-3p
- mmu-miR-3069-5p
- mmu-miR-3110-5p
- mmu-miR-3064-5p
- mmu-miR-34b-5p
- mmu-miR-1981-5p
- mmu-let-7b-5p
- mmu-miR-34a-5p
- mmu-miR-5127
- mmu-miR-324-3p
- mmu-miR-129-1-3p
- mmu-miR-129-5p
- mmu-miR-7b-5p
- mmu-miR-295-3p
- mmu-miR-1971
- mmu-miR-449b
- mmu-miR-105
- mmu-miR-425-5p
- mmu-miR-34c-5p
- mmu-miR-369-3p
- mmu-miR-374c-5p
- mmu-miR-149-5p
- mmu-miR-302b-3p
- mmu-miR-302d-3p
- mmu-miR-1896
- mmu-miR-150-5p
- mmu-miR-449a-5p
- mmu-miR-291a-3p
- mmu-miR-3085-3p
- mmu-miR-302a-3p
- mmu-miR-449c-5p
- mmu-miR-5125
- mmu-miR-743b-3p
- mmu-miR-129-2-3p
- mmu-miR-743a-3p
